Set: PMC11648501-evcna-2-3-202-SupplementaryMaterials.pdf-14-ETS1_ETS1
Species: Homo sapiens
Database: Harmonizome dataset Rummagene Transcription Factor Associations 2026
Study: PMC11648501
Set type: transcription factor
Association: gene-transcription factor associations from automated text-mining of biomedical literature
Measurement: association by text-mining

Genes (45):
GLI1, IGF1R, PCTP, JAK2, NES, PIGF, ICAM2, LIPA, PIAS3, NTRK3, MUC1, FZD6, NCOR2, HK2, MMP26, GRIN2A, KLF13, KLC2, NKIRAS2, MMP2, IL6R, LIN28B, LIN28A, MAPK14, MAP3K11,
PHF8, MAN1B1, MCL1, IRF4, MMP13, GAB2, IGF2, LACTB, FGFR2, HMGA2, NEU1, IKZF3, HMGA1, MXD1, MEGF9, GSS, IKZF2, LIFR, FES, IKZF4
